Gene set: hydrogen-exporting ATPase activity (GO:0036442)
Species: Danio rerio
Database: FishEnrichr library GO Molecular Function 2018
Set type: genes annotated to a Gene Ontology molecular function

Genes (23):
- atp6v1c1b (ATPase H+ transporting V1 subunit C1b)
- atp6v0d1 (ATPase H+ transporting V0 subunit d1)
- atp6v1c2 (ATPase H+ transporting V1 subunit C2)
- si:dkey-28b4
- atp6v0a2b (ATPase H+ transporting V0 subunit a2b)
- atp6v0a2a (ATPase H+ transporting V0 subunit a2a)
- atp2a1l (ATPase sarcoplasmic/endoplasmic reticulum Ca2+ transporting 1, like)
- atp2c1 (ATPase secretory pathway Ca2+ transporting 1)
- atp6v0a1b (ATPase H+ transporting V0 subunit a1b)
- tcirg1a (T cell immune regulator 1, ATPase H+ transporting V0 subunit a3a)
- atp6v0a1a (ATPase H+ transporting V0 subunit a1a)
- atp2a3 (ATPase sarcoplasmic/endoplasmic reticulum Ca2+ transporting 3)
- atp2a1 (ATPase sarcoplasmic/endoplasmic reticulum Ca2+ transporting 1)
- atp6v1aa (ATPase H+ transporting V1 subunit Aa)
- si:ch73-173p19
- atp2a2a (ATPase sarcoplasmic/endoplasmic reticulum Ca2+ transporting 2a)
- atp6v0cb (ATPase H+ transporting V0 subunit cb)
- atp6v1ab (ATPase H+ transporting V1 subunit Ab)
- tcirg1b (T cell immune regulator 1, ATPase H+ transporting V0 subunit a3b)
- atp6v0b (ATPase H+ transporting V0 subunit b)
- atp6v0ca (ATPase H+ transporting V0 subunit ca)
- atp2a2b (ATPase sarcoplasmic/endoplasmic reticulum Ca2+ transporting 2b)
- atp6v1c1a (ATPase H+ transporting V1 subunit C1a)
